GO term: intracellular nickel ion homeostasis
Species: Escherichia coli K-12
Database: Gene Ontology annotations
Description: A homeostatic process involved in the maintenance of a steady state level of nickel ions within a cell.
Identifier: GO:0035785
Synonyms: cellular nickel homeostasis; cellular nickel ion homeostasis
Parent terms: is a intracellular monoatomic cation homeostasis; is a inorganic ion homeostasis
Aspect: biological process
Evidence codes: IDA direct assay

Genes annotated directly (1):
- rcnA (Ni(2(+))/Co(2(+)) exporter): involved in, IDA PMID:16956381
